microRNA set: lipopolysaccharide binding (GO:0001530)
Species: Rattus norvegicus
Database: miEAA, GO Annotations indirect mature

microRNAs (10):
rno-miR-1-3p, rno-miR-125a-3p, rno-miR-199a-5p, rno-miR-455-5p, rno-miR-141-3p, rno-miR-181c-5p, rno-miR-27a-3p, rno-miR-144-3p, rno-miR-125a-5p, rno-miR-344b-1-3p
